Relations of Homo sapiens SEPTIN7P2 in curated interaction databases, through Pathway Commons

SEPTIN7P2 interacts with UBC (BioGRID) [PMID 23314748].